# regulation of organelle transport along microtubule

Organism: Sus scrofa
Source: Gene Ontology annotations
Aspect: biological process
Evidence codes: IEA electronic annotation

Any process that modulates the frequency, rate or extent of organelle transport along microtubule.

Genes annotated directly (2):
- LAMP1 (lysosomal associated membrane protein 1): involved in, IEA
- HAP1 (huntingtin associated protein 1): involved in, IEA

Further genes annotated to more specific terms (3):
BORCS5, STK11, TRIM58

Identifier: GO:1902513
Synonyms: regulation of microtubule-based organelle localization
Parent terms: is a regulation of intracellular transport; is a regulation of microtubule-based movement
Regulates: regulates organelle transport along microtubule
Child terms with annotated genes: regulation of vesicle transport along microtubule (2); regulation of nuclear migration along microtubule (1)
